Organism: Homo sapiens
Source: miEAA, MNDR precursor

microRNAs (5):
- hsa-mir-15a
- hsa-mir-877
- hsa-let-7b
- hsa-mir-1228
- hsa-mir-1225

microRNA set: Tyrosinemias
